Organism: Candidozyma auris
Source: Gene Ontology annotations
Aspect: biological process
Evidence codes: IEA electronic annotation

Genes annotated directly: acts upstream of or within, IEA (17):
B9J08_001672 CJI97_001823 CJI97_005373 CJI97_002335 B9J08_001673 B9J08_005289 CJI97_003288 B9J08_000449 B9J08_002666 GNP2 CJI97_004555 B9J08_003734 B9J08_003213 B9J08_005360 B9J08_002280 CJI97_002334 B9J08_005564

Further genes annotated to more specific terms (3):
B9J08_001241, B9J08_002274, B9J08_001929

GO term: amino acid transport
The directed movement of amino acids, organic acids containing one or more amino substituents, into, out of or within a cell, or between cells, by means of some agent such as a transporter or pore.
Identifier: GO:0006865
Parent terms: is a transport
Child terms with annotated genes: amino acid transmembrane transport (4); acidic amino acid transport (1); basic amino acid transport (4); neutral amino acid transport (2); L-amino acid transport (4)
